Organism: Mus musculus
Source: miEAA, GO Annotations indirect mature

microRNAs (367):
mmu-let-7a-5p, mmu-let-7b-5p, mmu-let-7c-5p, mmu-miR-101a-3p, mmu-miR-101b-3p, mmu-miR-103-3p, mmu-miR-105, mmu-miR-106a-5p, mmu-miR-106b-5p, mmu-miR-107-3p, mmu-miR-10a-5p, mmu-miR-10b-5p, mmu-miR-1192, mmu-miR-1195, mmu-miR-1197-3p, mmu-miR-1198-5p, mmu-miR-1199-5p, mmu-miR-124-3p, mmu-miR-124-5p, mmu-miR-125a-3p, mmu-miR-125a-5p, mmu-miR-125b-2-3p, mmu-miR-125b-5p, mmu-miR-1264-3p, mmu-miR-126a-3p,
mmu-miR-126a-5p, mmu-miR-129-1-3p, mmu-miR-129-2-3p, mmu-miR-129-5p, mmu-miR-1298-5p, mmu-miR-130a-3p, mmu-miR-134-5p, mmu-miR-136-5p, mmu-miR-137-3p, mmu-miR-139-5p, mmu-miR-141-3p, mmu-miR-148a-3p, mmu-miR-148b-3p, mmu-miR-149-5p, mmu-miR-150-5p, mmu-miR-152-3p, mmu-miR-155-5p, mmu-miR-15a-5p, mmu-miR-15b-5p, mmu-miR-16-5p, mmu-miR-17-5p, mmu-miR-181a-5p, mmu-miR-181b-5p, mmu-miR-182-5p, mmu-miR-1843b-5p,
mmu-miR-185-5p, mmu-miR-1894-5p, mmu-miR-1896, mmu-miR-1902, mmu-miR-1906, mmu-miR-1907, mmu-miR-190a-5p, mmu-miR-1912-3p, mmu-miR-1927, mmu-miR-1930-5p, mmu-miR-1931, mmu-miR-1933-3p, mmu-miR-1934-5p, mmu-miR-1938, mmu-miR-194-5p, mmu-miR-1943-5p, mmu-miR-1946a, mmu-miR-1949, mmu-miR-1950, mmu-miR-1952, mmu-miR-1953, mmu-miR-1955-3p, mmu-miR-1958, mmu-miR-195a-5p, mmu-miR-1960,
mmu-miR-1964-5p, mmu-miR-1971, mmu-miR-1981-5p, mmu-miR-199a-3p, mmu-miR-199b-3p, mmu-miR-19a-3p, mmu-miR-19b-3p, mmu-miR-1a-3p, mmu-miR-1b-5p, mmu-miR-200a-3p, mmu-miR-200b-3p, mmu-miR-204-5p, mmu-miR-205-5p, mmu-miR-206-3p, mmu-miR-208a-5p, mmu-miR-20a-5p, mmu-miR-20b-5p, mmu-miR-210-3p, mmu-miR-211-5p, mmu-miR-212-5p, mmu-miR-214-3p, mmu-miR-216a-5p, mmu-miR-216b-5p, mmu-miR-218-5p, mmu-miR-21a-5p,
mmu-miR-223-3p, mmu-miR-224-5p, mmu-miR-23a-3p, mmu-miR-23a-5p, mmu-miR-23b-3p, mmu-miR-24-3p, mmu-miR-25-3p, mmu-miR-26a-5p, mmu-miR-27a-3p, mmu-miR-27a-5p, mmu-miR-27b-3p, mmu-miR-28a-5p, mmu-miR-290a-5p, mmu-miR-291a-3p, mmu-miR-292a-5p, mmu-miR-294-3p, mmu-miR-294-5p, mmu-miR-295-3p, mmu-miR-295-5p, mmu-miR-297a-3p, mmu-miR-297a-5p, mmu-miR-297b-3p, mmu-miR-297b-5p, mmu-miR-297c-3p, mmu-miR-297c-5p,
mmu-miR-298-5p, mmu-miR-29c-3p, mmu-miR-300-3p, mmu-miR-301b-3p, mmu-miR-302a-3p, mmu-miR-302b-3p, mmu-miR-302d-3p, mmu-miR-3057-3p, mmu-miR-3058-5p, mmu-miR-3059-5p, mmu-miR-3060-3p, mmu-miR-3064-5p, mmu-miR-3065-5p, mmu-miR-3068-5p, mmu-miR-3069-5p, mmu-miR-3071-5p, mmu-miR-3073a-5p, mmu-miR-3074-1-3p, mmu-miR-3074-5p, mmu-miR-3082-5p, mmu-miR-3083-5p, mmu-miR-3084-3p, mmu-miR-3085-3p, mmu-miR-3085-5p, mmu-miR-3086-3p,
mmu-miR-3087-3p, mmu-miR-3089-5p, mmu-miR-3093-3p, mmu-miR-3095-3p, mmu-miR-3097-3p, mmu-miR-30b-5p, mmu-miR-30e-5p, mmu-miR-3102-3p, mmu-miR-3102-5p, mmu-miR-3104-3p, mmu-miR-3108-5p, mmu-miR-3110-5p, mmu-miR-3113-5p, mmu-miR-32-5p, mmu-miR-320-3p, mmu-miR-322-5p, mmu-miR-323-5p, mmu-miR-324-3p, mmu-miR-325-3p, mmu-miR-328-3p, mmu-miR-329-3p, mmu-miR-33-5p, mmu-miR-335-3p, mmu-miR-335-5p, mmu-miR-337-3p,
mmu-miR-338-3p, mmu-miR-338-5p, mmu-miR-339-5p, mmu-miR-340-5p, mmu-miR-343, mmu-miR-344-3p, mmu-miR-344c-3p, mmu-miR-344d-3p, mmu-miR-344e-3p, mmu-miR-344g-3p, mmu-miR-345-3p, mmu-miR-3470a, mmu-miR-3470b, mmu-miR-3473a, mmu-miR-3473b, mmu-miR-3473c, mmu-miR-3473d, mmu-miR-3474, mmu-miR-34a-5p, mmu-miR-34b-5p, mmu-miR-34c-5p, mmu-miR-350-3p, mmu-miR-351-5p, mmu-miR-3572-3p, mmu-miR-362-3p,
mmu-miR-362-5p, mmu-miR-363-3p, mmu-miR-363-5p, mmu-miR-367-3p, mmu-miR-369-3p, mmu-miR-370-3p, mmu-miR-374b-5p, mmu-miR-377-3p, mmu-miR-378a-3p, mmu-miR-383-5p, mmu-miR-3961, mmu-miR-3966, mmu-miR-3971, mmu-miR-409-3p, mmu-miR-410-3p, mmu-miR-412-5p, mmu-miR-425-5p, mmu-miR-432, mmu-miR-434-3p, mmu-miR-448-5p, mmu-miR-449a-5p, mmu-miR-449b, mmu-miR-449c-5p, mmu-miR-450b-5p, mmu-miR-451a,
mmu-miR-452-3p, mmu-miR-465a-3p, mmu-miR-465a-5p, mmu-miR-465b-3p, mmu-miR-465b-5p, mmu-miR-465c-3p, mmu-miR-465c-5p, mmu-miR-466a-3p, mmu-miR-466b-3p, mmu-miR-466c-3p, mmu-miR-466d-3p, mmu-miR-466d-5p, mmu-miR-466e-3p, mmu-miR-466f, mmu-miR-466f-3p, mmu-miR-466g, mmu-miR-466h-5p, mmu-miR-466i-3p, mmu-miR-466i-5p, mmu-miR-466j, mmu-miR-466k, mmu-miR-466l-3p, mmu-miR-466l-5p, mmu-miR-466m-3p, mmu-miR-466m-5p,
mmu-miR-466n-3p, mmu-miR-466n-5p, mmu-miR-466o-3p, mmu-miR-466p-3p, mmu-miR-466q, mmu-miR-467b-3p, mmu-miR-467c-3p, mmu-miR-467d-3p, mmu-miR-467e-3p, mmu-miR-467f, mmu-miR-467g, mmu-miR-470-5p, mmu-miR-490-3p, mmu-miR-491-5p, mmu-miR-495-3p, mmu-miR-497a-5p, mmu-miR-500-3p, mmu-miR-501-3p, mmu-miR-501-5p, mmu-miR-503-5p, mmu-miR-504-5p, mmu-miR-505-3p, mmu-miR-509-5p, mmu-miR-5098, mmu-miR-5099,
mmu-miR-5101, mmu-miR-511-3p, mmu-miR-511-5p, mmu-miR-5110, mmu-miR-5114, mmu-miR-5116, mmu-miR-5119, mmu-miR-5120, mmu-miR-5123, mmu-miR-5125, mmu-miR-5126, mmu-miR-5127, mmu-miR-5128, mmu-miR-5135, mmu-miR-532-3p, mmu-miR-532-5p, mmu-miR-539-5p, mmu-miR-541-5p, mmu-miR-542-3p, mmu-miR-543-3p, mmu-miR-544-5p, mmu-miR-546, mmu-miR-568, mmu-miR-574-5p, mmu-miR-590-3p,
mmu-miR-592-5p, mmu-miR-615-5p, mmu-miR-654-5p, mmu-miR-664-3p, mmu-miR-665-3p, mmu-miR-668-3p, mmu-miR-669b-5p, mmu-miR-669c-3p, mmu-miR-669d-5p, mmu-miR-669f-3p, mmu-miR-669g, mmu-miR-669m-3p, mmu-miR-669m-5p, mmu-miR-669n, mmu-miR-669p-3p, mmu-miR-672-3p, mmu-miR-672-5p, mmu-miR-673-5p, mmu-miR-674-5p, mmu-miR-675-3p, mmu-miR-677-5p, mmu-miR-679-3p, mmu-miR-682, mmu-miR-684, mmu-miR-686,
mmu-miR-687, mmu-miR-692, mmu-miR-693-5p, mmu-miR-694, mmu-miR-703, mmu-miR-7038-3p, mmu-miR-706, mmu-miR-709, mmu-miR-711, mmu-miR-717, mmu-miR-7212-3p, mmu-miR-741-3p, mmu-miR-742-3p, mmu-miR-743a-3p, mmu-miR-743b-3p, mmu-miR-743b-5p, mmu-miR-758-3p, mmu-miR-759, mmu-miR-760-5p, mmu-miR-764-5p, mmu-miR-767, mmu-miR-770-5p, mmu-miR-7a-5p, mmu-miR-7b-5p, mmu-miR-802-5p,
mmu-miR-804, mmu-miR-8118, mmu-miR-871-5p, mmu-miR-873a-5p, mmu-miR-875-3p, mmu-miR-875-5p, mmu-miR-876-5p, mmu-miR-881-3p, mmu-miR-882, mmu-miR-883a-3p, mmu-miR-883a-5p, mmu-miR-883b-3p, mmu-miR-9-5p, mmu-miR-92a-3p, mmu-miR-92b-3p, mmu-miR-93-5p, mmu-miR-96-5p

microRNA set: RNA binding (GO:0003723)
